# Prostate_Nadiminty06_50genes_DownRegulated

Organism: Homo sapiens
Source: GeneSigDB
Tissue: Prostate
Study organism: Human
Platform: Custom cDNA Array
Source paper: PMID 16533764, Table21

Table 2. Top 50 down-regulated genes

Genes (50):
AMFR, ASS1, C1S, CCN2, CCND1, CD55, CD99, COL6A1, CSF1, CTSL, DEK, EDN1, EIF2S1, EPOR, EPS8, GLO1, GSTM4, GSTM5, HDGF, HLA-C, HSD17B12, IARS1, LGALS3BP, LY6E, MALAT1,
MEGF6, MGST1, MTHFD1, NPM3, NT5E, PDGFRA, PLAT, PRAME, PRSS23, PSMB8, PXDN, PYM1, RAC1, SET, SLC16A1, SPG7, TAP1, TBL1XR1, TIMP2, TMBIM6, TNFRSF11B, TOP2A, TWSG1, TXNRD1, UCHL1
